Organism: Rattus norvegicus
Source: Gene Ontology annotations
Aspect: cellular component
Evidence codes: IBA biological aspect of ancestor; IEA electronic annotation; ISO sequence orthology; ISS sequence or structural similarity

Genes annotated directly (6):
- Ormdl2 (ORMDL sphingolipid biosynthesis regulator 2): part of, IBA
- Ormdl3 (ORMDL sphingolipid biosynthesis regulator 3): part of, ISS; IBA; ISO
- Sptlc1: part of, ISO
- Sptlc2: part of, IBA; ISO
- Sptlc3: part of, IBA; IEA; ISO
- Sptssa: part of, ISS; IBA; IEA; ISO

GO term: serine palmitoyltransferase complex
A protein complex that catalyses the condensation of L-serine with palmitoyl-CoA to form 3-ketosphinganine, the sphingoid base which is the starting point for all sphingolipids. In bacteria the enzyme is a cytoplasmic homodimer, whereas in eukaryotes the enzyme is a multiprotein complex localised to the endoplasmic reticulum. The eukaryotic complex consists of catalytic components (SPTLC1, SPTLC2 and SPTLC3 in humans; LCB1 and LCB2 in S. cerevisiae) and regulatory components, which include activators (SPTSSA/SPTSSB in humans, TSC3 in S. cerevisiae) and negative regulators (ORMDL1/ORMDL2/ORMDL3 in humans, ORM1/2 in S. cerevisiae ).
Identifier: GO:0017059
Parent terms: is a palmitoyltransferase complex
